# GAUUGUC

Organism: Mus musculus
Source: miEAA, miRBase Seed family mature

microRNAs (1):
mmu-miR-219a-5p
